negative regulation of DNA-dependent DNA replication (GO:2000104)
Drosophila melanogaster, FlyEnrichr library GO Biological Process 2018

Set type: genes annotated to a Gene Ontology biological process

Genes (11):
- WRNexo (WRN exonuclease)
- Marcal1 (Marcal1)
- timeout (timeout)
- Msh6 (Msh6)
- spel1 (spellchecker1)
- Brca2 (BRCA2, DNA repair associated)
- spidey (spidey)
- wg (wingless)
- tim (timeless)
- CG10336 (uncharacterized protein)
- esg (escargot)
